Organism: Mus musculus
Source: miEAA, GO Annotations indirect mature

microRNAs (3):
- mmu-miR-149-5p
- mmu-miR-15a-5p
- mmu-miR-34b-5p

microRNA set: phagolysosome assembly involved in apoptotic cell clearance (GO:0090387)
